Organism: Homo sapiens
Source: DIANA-TarBase v9

Targets supported by qCLASH (1):
TMEM179B

microRNA: hsa-miR-6748-3p
